Organism: Mus musculus
Source: miEAA, miRWalk GO mature

microRNAs (22):
mmu-let-7b-5p, mmu-miR-124-3p, mmu-miR-136-5p, mmu-miR-149-5p, mmu-miR-15a-5p, mmu-miR-17-5p, mmu-miR-181a-5p, mmu-miR-223-3p, mmu-miR-24-3p, mmu-miR-26a-5p, mmu-miR-297a-5p, mmu-miR-301b-3p, mmu-miR-30e-5p, mmu-miR-324-3p, mmu-miR-340-5p, mmu-miR-34b-5p, mmu-miR-362-5p, mmu-miR-425-5p, mmu-miR-541-5p, mmu-miR-758-3p, mmu-miR-7b-5p, mmu-miR-9-5p

microRNA set: GO0000776 kinetochore
